Gambusia affinis: curated Gene Ontology annotations
Source: UniProt-GOA
Evidence codes: ISS sequence or structural similarity

G protein-coupled opsin signaling pathway (biological process, GO:0016056)
- rho (Rhodopsin): involved in, ISS

absorption of visible light (biological process, GO:0016038)
- rho: involved in, ISS

transducin-mediated opsin signaling pathway (biological process, GO:0141190)
- rho: involved in, ISS

membrane (cellular component, GO:0016020)
- rho: located in, ISS

photoreceptor disc membrane (cellular component, GO:0097381)
- rho: located in, ISS

plasma membrane (cellular component, GO:0005886)
- rho: located in, ISS

11-cis retinal binding (molecular function, GO:0005502)
- rho: enables, ISS

G protein-coupled photoreceptor activity (molecular function, GO:0008020)
- rho: enables, ISS
